muscular atrophy
Mus musculus, Rat Genome Database disease ontology annotations

Derangement in size and number of muscle fibers occurring with aging, reduction in blood supply, or following immobilization, prolonged weightlessness, malnutrition, and particularly in denervation.

Identifier: DOID:767
Synonyms: amyotrophia; muscle atrophies; Muscle Atrophy; muscle wasting; Muscular Atrophies; Neurogenic Muscular Atrophies
Parent terms: is a myopathy; is a Neuromuscular Manifestations; is a Atrophy
Child terms with annotated genes: Allan-Herndon-Dudley syndrome (1); lethal congenital contracture syndrome 3 (1); Wieacker-Wolff syndrome (1); Miyoshi muscular dystrophy (5); Thakker-Donnai Syndrome (2); Primrose Syndrome (2); Sarcopenia (22)
Evidence codes: EXP inferred from experiment; IAGP association of genotype and phenotype; IEP expression pattern; ISO sequence orthology

Genes annotated directly (110):
- Ghr (growth hormone receptor): ISO PMID:12865352; ISO PMID:14638460
- Dmd (dystrophin, muscular dystrophy): ISO from ClinVar PMID:25741868
- Kcnj11 (potassium inwardly rectifying channel, subfamily J, member 11): ISO from ClinVar PMID:25741868
- Kras (Kras proto-oncogene, GTPase): ISO PMID:14638460
- Cfl1 (cofilin 1, non-muscle): ISO PMID:24711688
- Ecel1 (endothelin converting enzyme-like 1): ISO from ClinVar PMID:28492532
- Chuk (conserved helix-loop-helix ubiquitous kinase): treatment, ISO PMID:18827022
- Gyg1 (glycogenin 1): ISO from ClinVar PMID:17576681
- Serpine1 (serine (or cysteine) peptidase inhibitor, clade E, member 1): ISO PMID:19574431
- Psat1 (phosphoserine aminotransferase 1): ISO from ClinVar PMID:25741868
- Nr3c1 (nuclear receptor subfamily 3, group C, member 1): ISO PMID:18448865
- Sgca (sarcoglycan, alpha (dystrophin-associated glycoprotein)): ISO PMID:12107060
- Smarcal1 (SNF2 related chromatin remodeling ATPase like 1): ISO from ClinVar PMID:11799392
- Fbxo32 (F-box protein 32): ISO from CTD PMID:21139329
- Cbs (cystathionine beta-synthase): ISO from ClinVar PMID:10363126
- Mfn2 (mitofusin 2): ISO from ClinVar PMID:18316077
- Ampd1 (adenosine monophosphate deaminase 1): ISO from CTD PMID:10996775
- Gsk3b (glycogen synthase kinase 3 beta): ISO from CTD PMID:18467435
- Col6a3 (collagen, type VI, alpha 3): ISO from ClinVar PMID:28492532
- Akt1 (Akt serine/threonine kinase 1): ISO from CTD PMID:18467435
- Mtor (mechanistic target of rapamycin kinase): treatment, ISO PMID:19260063
- Col1a2 (collagen, type I, alpha 2): ISO PMID:17916675
- Dhtkd1 (dehydrogenase E1 and transketolase domain containing 1): ISO from ClinVar PMID:28492532
- Pyroxd1 (pyridine nucleotide-disulphide oxidoreductase domain 1): ISO from ClinVar PMID:25741868
- Igf1 (insulin-like growth factor 1): ISO from CTD PMID:18467435
- Gars1 (glycyl-tRNA synthetase 1): ISO from ClinVar PMID:25741868
- Hsp90ab1 (heat shock protein 90 alpha (cytosolic), class B member 1): ISO PMID:21639837
- Kif1a (kinesin family member 1A): ISO from ClinVar PMID:21820098
- Timm23 (translocase of inner mitochondrial membrane 23): ISO PMID:20943961
- Cftr (CF transmembrane conductance regulator): ISO from ClinVar PMID:11186891
- Relb (Relb proto-oncogene, NFKB subunit): ISO PMID:11919155
- Msto1 (misato 1, mitochondrial distribution and morphology regulator): ISO from ClinVar PMID:25741868
- Tnf (tumor necrosis factor): ISO from CTD PMID:24534773
- Mt1 (metallothionein 1): EXP from CTD PMID:24163136
- Kcnh2 (potassium voltage-gated channel, subfamily H (eag-related), member 2): ISO from CTD PMID:16723379
- Pygm (muscle glycogen phosphorylase): ISO from ClinVar PMID:16199547
- Nkx2-5 (NK2 homeobox 5): ISO from ClinVar PMID:25741868
- Rps6kb1 (ribosomal protein S6 kinase B1): ISO PMID:17885021
- Mpz (myelin protein zero): ISO from ClinVar PMID:10214757
- Prkar1a (protein kinase, cAMP dependent regulatory, type I, alpha): ISO from CTD PMID:29367455
- Polg (polymerase (DNA directed), gamma): ISO from ClinVar PMID:11431686
- Mtmr4 (myotubularin related protein 4): ISO PMID:19125695
- Trpv4 (transient receptor potential cation channel, subfamily V, member 4): ISO from ClinVar PMID:10463355
- Ttpa (tocopherol (alpha) transfer protein): ISO from CTD PMID:10896705
- Col6a2 (collagen, type VI, alpha 2): ISO from ClinVar PMID:15689448
- Kif16b (kinesin family member 16B): ISO from ClinVar PMID:25741868
- Actn2 (actinin alpha 2): ISO from ClinVar PMID:25741868
- Ighmbp2 (immunoglobulin mu DNA binding protein 2): ISO from ClinVar PMID:28492532
- Cited2 (Cbp/p300-interacting transactivator, with Glu/Asp-rich carboxy-terminal domain, 2): ISO from CTD PMID:19032942
- Atp2b3 (ATPase, Ca++ transporting, plasma membrane 3): ISO from ClinVar PMID:25741868
- Tfg (Trk-fused gene): ISO from ClinVar PMID:22883144
- Sh3tc2 (SH3 domain and tetratricopeptide repeats 2): ISO from ClinVar PMID:17576681
- Endog (endonuclease G): ISO PMID:15650125
- Ccng1 (cyclin G1): ISO PMID:14638460
- Tgif1 (TGFB-induced factor homeobox 1): ISO PMID:14718385
- Als2 (alsin Rho guanine nucleotide exchange factor): ISO from ClinVar PMID:25741868
- Des (desmin): ISO from ClinVar PMID:25741868
- Fa2h (fatty acid 2-hydroxylase): ISO from ClinVar PMID:15337768
- Trim63 (tripartite motif-containing 63): ISO PMID:11679633; ISO from CTD PMID:21139329
- Fst (follistatin): ISO from CTD PMID:33034787
- Slc12a6 (solute carrier family 12, member 6): ISO from ClinVar PMID:25741868
- Ucp3 (uncoupling protein 3 (mitochondrial, proton carrier)): IEP PMID:19462004
- Kcna1 (potassium voltage-gated channel, shaker-related subfamily, member 1): ISO from ClinVar PMID:26467025
- Crhr2 (corticotropin releasing hormone receptor 2): ISO PMID:21235761
- Neb (nebulin): ISO from ClinVar PMID:24033266
- Sqstm1 (sequestosome 1): ISO from ClinVar PMID:24042580
- Sod1 (superoxide dismutase 1, soluble): ISO from ClinVar PMID:11676987; ISO from CTD PMID:24163136
- Nus1 (NUS1 dehydrodolichyl diphosphate synthase subunit): ISO from ClinVar PMID:25741868
- Bub1b (BUB1B, mitotic checkpoint serine/threonine kinase): IAGP PMID:23792145
- Ctsl (cathepsin L): ISO PMID:16928772
- Flvcr1 (feline leukemia virus subgroup C cellular receptor 1): ISO from ClinVar PMID:25741868
- Atm (ataxia telangiectasia mutated): ISO from ClinVar PMID:11889466
- Ikbkb (inhibitor of kappaB kinase beta): treatment, ISO PMID:18827022
- Fabp4 (fatty acid binding protein 4, adipocyte): ISO PMID:14638460
- Scn4a (sodium channel, voltage-gated, type IV, alpha): ISO from ClinVar PMID:25741868
- Ctnnb1 (catenin beta 1): ISO from CTD PMID:18467435
- Homer2 (homer scaffolding protein 2): ISO PMID:23076792
- Tomm20 (translocase of outer mitochondrial membrane 20): ISO PMID:20943961
- Tardbp (TAR DNA binding protein): ISO from ClinVar PMID:18309045
- Opa1 (OPA1, mitochondrial dynamin like GTPase): ISO from ClinVar PMID:37091313
- Cast (calpastatin): ISO PMID:28800153
- Surf1 (surfeit gene 1): ISO from ClinVar PMID:17576681
- Syne1 (spectrin repeat containing, nuclear envelope 1): ISO from ClinVar PMID:25741868
- Pmp22 (peripheral myelin protein 22): ISO from ClinVar PMID:37091313
- Ap4m1 (adaptor-related protein complex AP-4, mu 1): ISO from ClinVar PMID:17576681
- Kansl1 (KAT8 regulatory NSL complex subunit 1): ISO from ClinVar PMID:24056718
- Scyl1 (SCY1-like 1 (S. cerevisiae)): ISO from ClinVar
- Tll2 (tolloid-like 2): ISO from ClinVar PMID:25741868
- Klhl40 (kelch-like 40): ISO from ClinVar PMID:23746549
- Apaf1 (apoptotic peptidase activating factor 1): ISO PMID:17029665
- Nedd4 (neural precursor cell expressed, developmentally down-regulated 4): ISO PMID:19125695
- Ucp2 (uncoupling protein 2 (mitochondrial, proton carrier)): IEP PMID:19462004
- Mstn (myostatin): ISO PMID:15738643; ISO PMID:15758361
- Scn11a (sodium channel, voltage-gated, type XI, alpha): ISO from ClinVar PMID:25741868
- Ocrl (OCRL, inositol polyphosphate-5-phosphatase): ISO from ClinVar PMID:25741868
- Myh7 (myosin, heavy polypeptide 7, cardiac muscle, beta): ISO from ClinVar PMID:20474083
- Hsf1 (heat shock factor 1): treatment, ISO PMID:21983076
- Fbn1 (fibrillin 1): ISO from ClinVar PMID:25741868
- Bicd2 (BICD cargo adaptor 2): ISO from ClinVar PMID:23664116
- Dag1 (dystroglycan 1): ISO PMID:12107060
- Abca4 (ATP-binding cassette, sub-family A member 4): ISO from ClinVar PMID:11017087
- Asah1 (N-acylsphingosine amidohydrolase 1): ISO from ClinVar PMID:24164096
- Tfrc (transferrin receptor): ISO PMID:18395385
- Ttn (titin): ISO from ClinVar PMID:23396983
- Ryr1 (ryanodine receptor 1, skeletal muscle): ISO from ClinVar PMID:25658027
- Wwtr1 (WW domain containing transcription regulator 1): ISO from CTD PMID:24550007
- Gh (growth hormone): ISO from CTD PMID:8937196
- Dnm2 (dynamin 2): ISO from ClinVar PMID:16227997
- Ube3a (ubiquitin protein ligase E3A): ISO from ClinVar PMID:25212744
- Ahcy (S-adenosylhomocysteine hydrolase): ISO from ClinVar PMID:19177456

Further genes annotated to more specific terms (30):
Aifm1, Ak1, Ano5, Ar, Atp5f1a, Bax, Bcl2, Cav1, Cdkn1a, Cebpa, Cebpb, Csrp3, Dysf, Eif2b5, Eif2s1, Fis1, Foxo4, Gli2, Hfe, Il6, Lama4, Nfkbia, Pip5k1c, Ppargc1a, Shh,
Slc16a2, Supv3l1, Tnni3, Zbtb20, Zc4h2
